# BGC823

Organism: Homo sapiens
Source: Harmonizome dataset CCLE Cell Line Gene CNV Profiles
Set type: cell line
Association: gene-cell line associations by copy number variation of gene across cell lines
Measurement: copy number variation by microarray

Human gastric cancer cell line. (BRENDA Tissue and Enzyme Source Ontology, BTO_0003878)

High copy number (1089):
BCOR, PUDP, GBA1LP, GBA1, TRIO, VWCE, COX7A2L, RPL31, TBC1D8, STRC, CKMT1B, PPIP5K1, KDM6A, LINC01126, ZFP36L2, GALNT15, NPAS2, CSNK2A3, CDKN1C, PHLDA2, NAP1L4, CARS1, SNORA54, SLC67A1-AS, SLC67A1,
OR7E12P, ZNF195, MRGPRG, MRGPRE, MRGPRG-AS1, OSBPL5, ART5, THADA, SPI1, MADD, MYBPC3, SLC39A13, RAPSN, PSMC3, CELF1, ARFGAP2, DDB2, NR1H3, ACP2, PACSIN3, PTPMT1, KBTBD4, FAM180B, NDUFS3, C1QTNF4,
RHOG, PGAP2, CSTPP1, MIR4687, DOK7, MTCH2, CHRNA10, ART1, NUP98, MIR4299, TSSC2, AGBL2, FNBP4, OR4B1, OR4X1, OR4X2, OR4S1, OR4C3, NUP160, PTPRJ, RRM1, STIM1, LOC100506082, GALNT18, JMJD7,
PLA2G4B, JMJD7-PLA2G4B, LSP1P3, PURPL, TRPC2, OR4C45, MIR4310, MAPKBP1, EHD4, RNU6-16P, EXD1, OIP5, OIP5-AS1, CHP1, NDUFAF1, NUSAP1, OR4A47, SLC36A4, ITPKA, TYRO3, MIR626, LTK, SPTBN5, MGA, FOLH1,
RTF1, LOC646719, SLC1A3, GDNF, NUP155, CPLANE1, NIPBL, TARS1, LOC340113, SLC45A2, RXFP3, ADAMTS12, RASSF10, LINC00958, AMACR, C1QTNF3, DAB2, C9, TTC23L, RAD1, DNAJC21, BRIX1, AGXT2, FYB1, GSTM1,
DKK3, TRIM64C, USP47, RICTOR, RPAP1, COA6, TARBP1, LINC01354, RAD51-AS1, IL7R, SEPTIN7P9, SPEF2, NADK2, SKP2, MIR580, LMBRD2, CAPSL, UGT3A2, UGT3A1, MROH2B, TTC33, PTGER4, RPL37, LOC100506548, SNORD72,
CARD6, PRKAA1, SUB1, NPR3, WDR70, RIMOC1, FBXO4, GCHFR, RMDN3, DNAJC17, C15orf62, EGFLAM-AS4, EGFLAM, PRLR, RAI14, ZFYVE19, TRIM49B, TRIM51G, OSMR, RAD51, BDNF-AS, LIN7C, LGR4, CCDC34, MIR3650,
HSD17B7P2, ZNF37A, HMGCS1, CCL28, SELENOP, LOC648987, LOC153684, NIM1K, ANXA2R, LOC100132356, ZBTB35, RANBP3L, C1QTNF3-AMACR, PLCXD3, C7, ZFR, DROSHA, MIR4279, C5orf22, MTMR12, CDH6, OXCT1, LOC100129055, MUC15, SLC5A12,
INO80, PLA2G4D, PLA2G4E, PPP1R14D, LINC01132, IRF2BP2, LINC00184, DLL4, MRPS30, CCDC152, TMEM267, GHR, PAIP1, C5orf34, GOLGA8DP, RHOV, GOLGA6L1, LOC100192426, FIBIN, BBOX1, ANO3, MIR627, NNT, TMEM87A, LIFR,
CHAC1, VPS18, UBR1, CDAN1, TTBK2, HAUS2, LRRC57, PARGP1, SPINT1, PARG, USP28, FGF10, TGM5, TGM7, ZSCAN29, EPB42, LCMT2, MAPDA, CCNDBP1, TMEM62, OR52N1, TUBGCP4, GANC, VPS39, CAPN3,
PLA2G4F, RPA4, SNAP23, C6, STARD9, ZNF106, LOC440040, FAM76B, CEP57, MTMR2, TP53BP1, H2BP1, FCGR1BP, AGAP4, CCDC82, JRKL, MIR1260B, EMBP1, LRPPRC, MAP1A, ENDOD1, LINC01121, MIR548AD, RUMY2, IZUMO1R,
HEPHL1, MAPK8, PDZD2, JRKL-AS1, PTPRM, SRSF8, TTLL2, UNC93A, SMCO4, PREPL, PPM1B, SLC3A1, LOC728819, DYNC2LI1, ABCG5, PLEKHH2, SIX3, SIX2, ZFAND4, LRRC77P, MRE11, GPR83, ANKRD49, OR13A1, MED17,
GOLPH3, ALOX5, TCP10L3, ACOXL, SRBD1, HCN1, MAML2, KDM4E, KDM4D, CWC15, TMEM247, ATP6V1E2, CRIPT, RHOQ, PIGF, AMOTL1, SNORA8, SNORA1, SNORA32, SNORA18, MIR1304, SNORA40, TAF1D, CEP295, BKGD,
SCARNA9, SNORA25, SNORD6, SNORD5, FUT4, C11orf97, PIWIL4, DEUP1, MARCHF8, OR52N5, BCL2L11, ABCG8, MIR3156-1, SESN3, VSTM5, MIR551B, SERPINI1, GOLIM4, CAMKMT, SOWAHC, ZC3H8, ZC3H6, RGPD8, FBLN7, MERTK,
TMEM87B, ANAPC1, PTPRU, SEPTIN10, SOCS5, MIR5189, ZFPM1, EPAS1, SULT1C3, PRKCE, TMEM72, WASHC2C, SNX33, CSPG4, ANKRD30BP3, MECR, CYBA, IL17C, MVD, CXCL12, PRELID2, LIMS1, TMEM132D, TCTN2, SLC20A1,
FLJ42351, ATP11A, CHCHD5, POLR1B, TTL, MIR3922, LOC100287036, RBM33, ZNF469, RAB5A, SGO1, EFHB, PP2D1, LINC00691, UBE2E2, SGO1-AS1, IL1A, IL1B, IL36RN, IL36A, IL36B, IL38, IL37, IL36G, SULT1C2,
SULT1C4, SULT1C5P, IMP3, ZNF22-AS1, DEPP1, RASSF4, ZNF22, KCNH3, MCRS1, FAM186B, PRPF40B, TIMM23, PANX1, LOC100130539, CCDC138, RANBP2, EDAR, SNAI3, RNF166, SNAI3-AS1, LOC100335030, SLC7A14, SNUPN, MIR4722, CTU2,
PABPN1L, NR1D2, EGFEM1P, TRAPPC2L, BLOC1S6, CDT1, APRT, FAM138B, GALNS, KAT2B, NKIRAS1, RPL15, ERCC3, CYP27C1, MAP3K2, PROC, MIR4783, IWS1, ELL3, PTPRD, THRB-AS1, HS6ST1, EIF3J, CKAP2L, EIF3J-DT,
CTDSPL2, TUBA1C, TUBA1A, RSRC2, TUBA1B, LMBR1L, DHH, KNTC1, UBE2E1, SLC45A3, MIR4792, SCGB1D1, SCGB2A1, DUOX1, DUOXA1, DUOXA2, LEMD1-AS1, SLC60A1, MIR135B, CDK18, LEMD1, LOC284578, SERF2, MIR1282, SERINC4,
HYPK, MFAP1, SERF2-C15ORF63, SHF, RSU1P2, BCDIN3D-AS1, BCDIN3D, NCKAP5L, PIEZO1, ELK4, SH3RF3-AS1, TMBIM6, MIR4265, LOC284581, SLC26A9, PM20D1, RAB29, SLC41A1, DNAJC22, NUCKS1, TROAP, C1QL4, CLDN11, MIR147B, COXFA4L3,
SLC30A4, INCENP, HMGN2P46, SPATS2, TMEM138, CYB561A3, TKFC, OR4F21, MIR4267, DDB1, TMEM216, GYPC, CPSF7, VENTXP7, SH3RF3, LOC400558, LINC00304, ACSF3, TERB2, CYFIP1, SKIL, UGGT1, MIR4266, PDIA3, PRKCI,
CBFA2T3, PATL2, GOLM2, B2M, CACNB3, SPG11, RHEBL1, PRPH, KMT2D, LIMS2, GPR17, MYO7B, SFT2D3, THRB, GCC2, SLC28A2, FOXD4L1, SPATA2L, SCGB1D4, MSMB, SCGB1D2, PIN4P1, NCOA4, WDR76, CLIP1-AS1,
LOC283332, FAIM2, STARD7-AS1, LRIG1, GPAT2, LARP4, GATM, AFG2B, SLC22A31, CDH15, CERS5, COX14, GPD1, SCN8A, FIGNL2, ACVRL1, WASH2P, ZNF778, DDX11L2, SPATA33, CHMP1A, CDK10, CATSPER2P1, GPR160, SAP130,
POLR2D, AMMECR1L, SAMD7, LOC100128164, SEC62, LRRIQ4, TRIM69, TUBGCP5, WNT1, WNT10B, DDN, PRKAG1, ZCCHC8, WDR33, ANKRD33, MAGI1, ASTL, DUSP2, ADRA2B, FKBP11, RND1, DRC2, DDX23, ARF3, ASIC1,
SMARCD1, MIR4791, MUCL1, CLIP1, FAM186A, MIR1293, LIMA1, AQP2, AQP6, AQP5, SQOR, CIAO1, TMEM127, STARD7, MAL, TEKT4, LOC442028, MRPS5, FMNL3, FAHD2CP, TAMALIN, ATG101, ACVR1B, NR4A1, DIP2B,
RACGAP1, LOC283683, DPEP1, ZNF488, MIR4701, ADCY6, SLC25A26, SDHAF2, SYT7, LRRC10B, MIR4488, SAXO4, NIPA2, SNORD68, RPLP0P2, SPG7, CPNE7, PHC3, RPL13, LRRC34, LRRC31, FRMPD2, SPMIP11, OR6C3, MIR3127,
AHNAK, OR6C75, TMPRSS12, LETMD1, HIGD1C, SLC11A2, ATF1, DDX18, ANKRD39, ANKRD23, CNNM3, CNNM4, SEMA4C, FRMD5, VPS9D1-AS1, VPS9D1, PSD4, MIR610, KIF18A, ARHGAP42, DAZAP2, CELA1, SCGB1A1, GALNT6, BIN2,
POU6F1, SMAGP, KCNH8, GLYCAM1, DCD, LACRT, ZNF514, ZNF2, FAM95A, SNRNP200, ANKRD20A8P, SPIRE2, SATB1, URAHP, PROM2, GAS8-AS1, PRDM7, KRT80, DBNDD1, NIPA1, FAHD2A, KCNIP3, FAM178B, INSIG2, ZNF385D,
TMEM72-AS1, MYNN, TERC, ACTRT3, TFCP2, OR6C65, OR6C1, LMAN2L, FER1L5, CSRNP2, ZNG1B, CCDC93, ANKRD11, SCGB2A2, OR6C76, OR6C2, ADAM3A, ZNF276, BDNF, SLC4A8, IQGAP2, MIR4490, KRT73, TESPA1, MALL,
NEUROD4, OR2AP1, NPHP1, TMT1B, LALBA, OR8S1, OR10P1, PPP1R1A, PDE1B, AFG3L1P, ANP32D, LYLDT1, ITPRIPL1, NCAPH, LINC02874, TRIM64B, GDF2, GDF10, DAGLA, MYRF-AS1, WHAMMP3, RBP3, PAX8-AS1, MYRF, TRPC6,
FANCA, MIR3714, ARID5A, KANSL3, TRIM43B, CCNT1, OR9K2, SNORA2B, SNORA2C, OR6C74, KANSL2, SNORA2A, OR6C6, MIR1291, RAB3IL1, TMT1A, OR6C70, OR6C68, MIR3920, CDC73, IL1RN, ZNHIT6, GSTM2, GTSF1, UBTFL1,
DNAJC14, TMEM198B, KRT2, ORMDL2, SARNP, KRT72, GDF11, CD63, RDH5, TCF25, MMP19, DUOX2, FADS2, MIR1908, NCKAP1L, CENPBD1P, MTLN, LOC100507334, TYR, MC1R, COPS2, NDUFAF4P1, TFCP2L1, NEURL3, MIR4716,
DRC4, NOX4, ZNF641, TMEM258, FEN1, MIR611, PARVA, FADS1, FTH1, BEST1, SLC29A3, MICAL2, DAZL, LRRC37A4P, CCN1, FADS3, ATP5MC2, OR10A7, PLCL2, MARCO, DBI, C2orf76, C1QL2, WASHC2A, OR6C4,
TMEM185B, EPB41L5, H1-7, ABCC1, LINC01101, INHBB, RALB, ECRG4, UXS1, LINC00592, CALCOCO1, ANGPTL5, EN1, RGPD3, KRT74, KRT71, NAALAD2, CHORDC1, KRT3, KRT1, KRT4, KRT77, KRT82, STEAP3, TUBB3,
SECISBP2L, KRT75, ZNF740, PMEL, CDK2, RPS26, DGKA, PYM1, FAHD2B, PAX8, RAB5B, IKZF4, SUOX, KRT79, KRT78, RNU4ATAC, ST6GAL2, LOC339862, CLASP1, KRT7, TBC1D5, FOLH1B, TRIM77, ESPL1, KLF2,
TRIM43, AGAP6, METTL15, SNORD98, RPL13AP5, TMEM273, FAM170B-AS1, FAM170B, DIPK2B, ATF7, LOC100652999, TET1, MIR4294, NPFF, VSTM4, KRT86, MNS1, TMEM37, SLC12A1, SCTR, CCDC184, OR10AD1, EMC3, HOXC9, HOXC8,
HOXC6, MIR196A2, SLC5A7, HNRNPA1, LOC100240735, HOXC13-AS, NFE2, HOTAIR, LOC100240734, HOXC11, HOXC10, HOXC13, HOXC12, LINC02381, NDE1, LRMDA, MIR148B, ATL2, GPR84, KRT76, AGAP7P, FBN1, PLGLA, CBX5, MIR3198-2,
SMUG1, KRT81, FAM32A, SLC61A1, KRT6B, KRT6A, KRT5, GRM5, ITGA7, BLOC1S1, BLOC1S1-RDH5, MYG1, PFDN5, CSAD, ITGB7, OR5P3, ZC3H18, CTXN2, RIC3, CIB3, LMO1, LINC00312, DNA2, TEAD1, LOC388942,
CNTN5, SLC25A16, ASRGL1, ASAH2, TUB, EIF3F, NLRP10, LRRC18, MINDY2, OR10A6, OR10A3, DPH3, OXNAD1, KRT8, OR5E1P, PGR, KRT18, ASB8, DEF8, DPP10-AS1, PRRT3-AS1, CRELD1, PRRT3, PFKM, MIR615,
FLJ12825, HOXC5, HOXC4, SAMD1, PRKACA, LOC113230, RLN3, CEP126, EID1, CEP152, SHC4, COPZ1, ZNF385A, ITGA5, HNRNPLL, RFTN1, RARG, AP1M1, KRT6C, FAM81A, PSAP, AAAS, VSIR, LINC02898, CEP20,
SGPL1, PCBD1, KIFBP, DDX21, GLI2, NCK2, UNC5B-AS1, UNC5B, SSUH2, SLC24A5, MYEF2, LOC283299, ZNF280D, HSP90AB4P, TADA3, ARPC4, BRPF1, OGG1, CAMK1, BNIP2, NIFK-AS1, HSH2D, OR10H5, DUT, OR10H1,
PRF1, CHST11, TSN, NIFK, MIR2116, HERC4, SIRT1, EPS15L1, LDHAL6B, PTPN4, PBLD, HNRNPH3, TIMM10B, OR6A2, OR2AG1, ARFIP2, OR2AG2, RUFY2, ATOH7, DDX50, OR10A2, OR10A4, OR2D2, DCHS1, TPP1,
GVINP1, RRP8, DNHD1, ILK, TAF10, RBMXL2, ZNF214, OR10A5, NLRP14, KRT84, SLTM, CAV3, OXTR, GCNT3, OR2D3, GTF2A2, RPL23AP53, CCAR1, WDFY4, TARBP2, MRPL17, AMHR2, PRR13, MAP3K12, PCBP2,
MTMR14, IGFBP6, C10orf105, CIDEC, JAGN1, IL17RE, IL17RC, CPNE9, TBATA, PALM3, ASF1B, IL27RA, C10orf71, LOC285000

Low copy number (424):
UACA, NPHP3-AS1, LOC100505912, CCL25, GZF1, NAPB, POU2F1, MIR483, INS-IGF2, IGF2, IGF2-AS, CCDC196, MIR548D1, MIR548AA1, SVEP1, TNNT3, MIR4298, TNNI2, SYT8, LSP1, BAALC-AS2, MIR3151, PAFAH1B1, FZD6, FIBCD1,
ACSM2A, PRPF40A, ADGRB3, LOC730102, PYGB, ABHD12, MRPL23, LANCL1, ASCC3, FMNL2, CSRNP3, BAALC-AS1, BAALC, FAR1, KIF11, SFTA1P, STXBP5-AS1, CPS1-IT1, CPS1, CACNA2D1, GRM1, VPS13B, MUC20, TMEM163, ASAP1,
SPIN4, PTBP3, SLC44A5, DAZ2, PDE4D, TNNI3K, H19, MRPL23-AS1, MIR675, FPGT-TNNI3K, LOC100131655, ZNF236, FBXO15, TIMM21, C18orf63, CYB5A, PCLO, FRMD4B, CSMD2, LINC00908, ZNF407-AS1, CNDP1, PTGR3, TSHZ1, CNDP2,
BNIP3L, SYNPR, SLC66A2, TXNL4A, HSBP1L1, SMIM21, CACYBP, ATG10, GALR1, TENM1, DIPK1C, BCAS3, SALL3, ZNF516, CDH4, RBFA, PARD6G-AS1, LOC339298, MUC4, CADPS, ADNP2, GPHN, PARD3, PARD6G, ZNF407,
GNB1, NOTCH1, NFATC1, RTTN, ATP9B, GEN1, RAD51AP2, MSGN1, MIR569, SLC2A2, EIF5A2, RPL23AP7, SMC6, RPL22L1, PDK1, LRBA, GHSR, HAGLR, HOXD3, HOXD1, MIR10B, HOXD4, TMEM212, VSNL1, DLX2,
METTL8, RAPGEF4-AS1, SLC25A12, DYNC1I2, DCAF17, MIR1246, LINC01116, ECT2, CDCA7, CD226, HNRNPA3, NCEH1, FKBP7, TNFSF10, MTX2, HOXD9, HOXD10, HOXD8, HOXD-AS2, HOXD12, HOXD11, GORASP2, GAD1, SORCS2, SNAPC4,
CR1, MAP3K20-AS1, MIR3128, NFE2L2, TMX3, ZNF385B, PJVK, IFT70A, TTN-AS1, RBM45, IFT70B, EVX2, HOXD13, LINC01124, SP5, CIRSR, SP9, SCRN3, LINC01305, TMEM117, DLX1, MAP3K20, MFN1, GNB4, ZNF639,
KCNMB3, PLEKHA3, PRKRA, AGPS, FOXD4, LNPK, PHOSPHO2, CFAP210, PPIG, KLHL23, SSB, METTL5, UBR3, KCNS3, SNORD92, DCDC2, SNORD53, METAP1D, CHRNA1, WIPF1, ITGA6, CTDP1, SOCS6, LINC01014, ZMAT3,
WDR43, USP13, MRPL47, NDUFB5, LOC100130691, PDE11A, TTN, TNIK, CBLN2, CERS6-AS1, SPC25, PLD1, DHRS9, KLHL41, BBS5, FASTKD1, PHOSPHO2-KLHL23, OLA1, GPR155, ATF2, MIR933, ATP5MC3, HAT1, CYBRD1, CHN1,
LOC100505817, CLIP4, SPATA16, PCARE, TRMT61B, SPDYA, KCNMB2, ACTL6A, CAMTA1, COIL, SCN7A, B3GALT1, G6PC2, SP3, SOX2, SCPEP1, TTC14, TTC21B-AS1, LOC100506124, TTC21B, TLK1, PPP1CB, LOC100505716, CCDC102B, CCDC39,
RAPGEF4, MIR4774, NOSTRIN, ARHGAP9, INHBE, DNAJC19, FLJ46066, MCCC1, GALNT3, B3GNT5, LAMP3, ATP11B, SNHG33, CEBPZOS, CEBPZ, SULT6B1, ABCC5-AS1, HTR3D, DVL3, ABCF3, EIF2B5, HTR3E, LOC100505776, MAGEF1, NCOA7,
LINC00578, MIR4789, QPCT, CYP1B1, WDPCP, DCTN2, MBD6, PLB1, EIF2B4, SNX17, GTF3C2-AS1, GCKR, FTH1P3, UCN, GTF3C2, SLC30A3, NRBP1, TRIM54, ZNF513, PPM1G, KRTCAP3, FNDC4, IFT172, MPV17, DNAJC5G,
KHK, EMILIN1, PREB, PRR30, OST4, SLC5A6, ABHD1, TCF23, CGREF1, MOB4, ATRAID, MARS2, SPATA31H1, RFTN2, INHBC, LOC100288911, FXR1, FEZ2, C2orf66, GTF3C3, LOC100130452, MARS1, DDIT3, FOSL2, PRKD3,
CIMIP2C, CIB4, GPATCH11, ABCC5, EIF2AK2, PARL, LOC389705, CAMK2N2, MIR1224, VWA5B2, ALG3, SNORD66, PSMD2, EIF4G1, CHRD, THPO, FAM131A, POLR2H, CLCN2, EPHB3, YPEL5, HTR3C, HRG, EHHADH-AS1, LOC400655,
C3orf70, MYCNOS, MYCN, CCDC141, MAP6D1, FETUB, AHSG, CRYGS, TBCCD1, MSTN, ADIPOQ-AS1, ADIPOQ, HSPE1, HSPE1-MOB4, HSPD1, COQ10B, SF3B1, MAPRE3, TMEM214, AGBL5, MRPL33, CENPA, CCDC121, GPN1, SUPT7L,
SLC4A1AP, GLI1, LOC253573, ORMDL1, PMS1, ASNSD1, SLC40A1, BABAM2-AS1, CCDC150, DCUN1D1, NDUFAF7, HIBCH, AP2M1, KLHL24, CYRIA, PEX5L, MIR558, EHHADH, NMRAL2P, INPP1, PPP1R2, TSLIG3A, SNORA4, SNORA81, MIR1248,
SNORD2, SNORA63, RFC4, EIF4A2, AKAP19, KIF5A, DIRC1, MIR1245A, MIR3606, MIR1245B, COL3A1, MIR3129, SLC35F6, COL5A2, KCNK3, SOX2-OT, VIT, RBKS, ANKAR, MCF2L2, IGF2BP2-AS1, SELENOI, STRN, ECE2
